Structure: GLRDR
Species: Caenorhabditis elegans
Database: WormBase anatomy annotations
Description: Set of six cells that form a thin cylindrical sheet between pharynx and ring neuropile; no chemical synapses, but gap junctions with muscle arms and RME motor neurons
Identifier: WBbt:0004785
Parent terms: is a GLR

Genes expressed here (13):
- snf-11 (Transporter): WBPaper00050266
- nep-2 (Neprilysin-2): WBPaper00037677
- add-1 (Adducin-related protein 1;Class II aldolase/adducin N-terminal domain-containing protein): WBPaper00040733
- egl-6 (G-protein coupled receptors family 1 profile domain-containing protein): WBPaper00032201
- emb-9 (Collagen alpha-1(IV) chain): WBPaper00002813
- dop-2 (Dopamine receptor 2): WBPaper00060815
- ncam-1 (NCAM (neural cell adhesion molecule) homolog): WBPaper00033047
- dig-1 (Mesocentin): WBPaper00028377 | enriched, WBPaper00061340
- fbl-1 (Fibulin-1): WBPaper00026765
- unc-46 (Lysosome-associated membrane glycoprotein 5): WBPaper00050266
- mig-6 (Papilin): WBPaper00033006 | enriched, WBPaper00061340
- let-2 (Collagen alpha-2(IV) chain): WBPaper00002813
- lgc-55 (Ligand-Gated ion Channel): WBPaper00034683

Genes expressed here: enriched, WBPaper00061340 (298):
abts-1 acl-12 acs-12 adh-1 adm-2 air-1 air-2 aqp-2 atf-6 attf-4 best-19 C01A2.1 C03A3.1 C05D12.7 C05D9.3 C05G5.5 C08B11.9 C09G4.4 C17H12.5 C26B2.8 C27A7.5 C36A4.10 C36A4.11 C40A11.4 C40A11.6
C44B12.3 C44B12.9 C44C10.7 C46F2.1 C50F2.7 C50F4.6 C53D5.1 C55A1.6 C55B6.7 C56C10.9 C56G2.5 calu-1 cav-1 ccg-1 cdl-1 ced-8 cgef-1 chdp-1 ckb-2 cogc-8 cope-1 cpd-2 cpf-1 cpi-2 crh-2
cyd-1 cye-1 D1022.4 D2045.7 del-4 dep-1 dhhc-1 div-1 dnbp-1 dve-1 E02H4.4 eat-20 efl-3 egal-1 egl-18 egl-44 elt-6 epc-1 epic-1 erh-2 eva-1 exc-9 F11D5.5 F13D12.10 F13E9.11
F17C11.4 F19B10.1 F19B10.10 F26A1.7 F26B1.1 F28F9.2 F28H7.2 F30F8.10 F30F8.9 F31D5.6 F32E10.8 F35B3.7 F36D4.5 F39B2.3 F40A3.4 F40H3.3 F41G4.8 F47B8.2 F52D2.7 F54E7.9 F56A8.5 F58F12.3 fan-1 fbxa-41 fbxb-15
fbxb-16 fbxb-88 fbxc-51 fbxl-2 fkb-5 fkh-2 fkh-7 flp-10 flp-25 fox-1 fubl-1 gcna-1 gcy-22 gei-18 glb-32 gldi-4 gly-18 gly-20 H01G02.3 hda-2 hil-2 hil-3 hil-5 hil-7 hinf-1
his-24 hlh-2 hmg-1.2 hnd-1 hot-5 hrpa-1 hst-3.1 htz-1 hyl-2 idpa-2 ify-1 inos-1 ins-18 inx-3 irld-34 K02D3.1 K04H4.5 K05C4.3 K06B9.6 kal-1 kbp-2 klp-19 knl-1 knl-2 lam-1
lam-3 let-381 let-607 lgc-11 lgc-13 lgc-25 lido-10 lido-11 lido-12 lido-6 lido-8 lido-9 M02B1.3 M03D4.4 M03E7.1 M03E7.2 M106.8 M176.5 madf-8 magi-1 maph-1.3 marc-4 mcp-1 mdt-30 mig-10
mix-1 miz-1 mnp-1 ncl-1 ndc-80 nep-21 nex-2 nid-1 nssp-35 nssp-57 nssp-84 nte-2 nxt-1 orai-1 pacs-1 phf-10 pif-1 plc-1 pll-1 plr-1 pnk-1 pold-2 polk-1 pqn-75 ptp-3
ptrn-1 R03E9.2 R13D11.4 ras-1 rba-1 rfc-1 rfc-3 rhgf-1 rig-6 rsa-2 sac-2 sas-5 sax-7 sbp-1 set-1 set-30 sfrp-1 sld-2 smp-1 smp-2 sms-1 sodh-2 spd-2 spig-12 sqv-5
srgp-1 srh-113 srh-271 srr-3 srx-76 str-94 sup-12 swsn-7 syd-9 T02G6.4 T05H10.4 T07F12.4 T09B4.5 T10B11.8 T10E9.1 T10E9.2 T14B4.9 T22B7.7 T25G12.11 T26C12.3 T27A1.2 T28B8.1 tag-272 tag-275 tbck-1
tbx-2 tbx-7 tgn-38 tmed-13 tol-1 tor-1 trx-4 tth-1 ttr-21 ttyh-1 uev-1 ugt-24 unc-30 VC27A7L.1 W02B3.4 W03G11.2 W04A8.1 W04H10.1 W04H10.2 W04H10.5 W09H1.4 xbp-1 Y116A8C.3 Y41D4A.4 Y42H9B.3
Y45G5AM.7 Y46G5A.8 Y54F10BM.12 Y54G9A.9 Y54H5A.2 Y59C2A.1 Y66D12A.13 Y69A2AR.28 Y73F4A.1 Y73F4A.2 Y73F8A.26 Y75B8A.18 Y7A5A.8 zag-1 ZC449.4 ZC449.5 ZC8.6 zen-4 zig-10 zig-8 ZK177.11 ZK380.5 zyg-1
